immunoglobulin production involved in immunoglobulin-mediated immune response (GO:0002381)
Mus musculus, miEAA, GO Annotations indirect mature

microRNAs (23):
mmu-miR-532-5p mmu-miR-876-5p mmu-miR-211-5p mmu-miR-568 mmu-miR-684 mmu-miR-511-3p mmu-miR-204-5p mmu-miR-222-3p mmu-miR-544-3p mmu-miR-221-3p mmu-miR-466o-5p mmu-miR-122-5p mmu-miR-376b-3p mmu-miR-199a-5p mmu-miR-758-3p mmu-miR-466b-5p mmu-miR-223-3p mmu-miR-1928 mmu-miR-1904 mmu-miR-155-5p mmu-miR-466c-5p mmu-miR-5101 mmu-miR-129-5p
